# RASGRP4

Organism: Homo sapiens
Source: Harmonizome dataset Pathway Commons Protein-Protein Interactions
Set type: interacting protein
Association: protein-protein associations from low-throughput or high-throughput protein-protein interaction data
Measurement: association by data aggregation

RAS guanyl releasing protein 4. The protein encoded by this gene is a member of the Ras guanyl nucleotide-releasing protein (RasGRP) family of Ras guanine nucleotide exchange factors. It contains a Ras exchange motif, a diacylglycerol-binding domain, and two calcium-binding EF hands. This protein was shown to activate H-Ras in a cation-dependent manner in vitro. Expression of this protein in myeloid cell lines was found to be correlated with elevated level of activated RAS protein, and the RAS activation can be greatly enhanced by phorbol ester treatment, which suggested a role of this protein in diacylglycerol regulated cell signaling pathways. Studies of a mast cell leukemia cell line expressing substantial amounts of abnormal transcripts of this gene indicated that this gene may play an important role in the final stages of mast cell development. Multiple transcript variants encoding different isoforms have been found for this gene. [provided by RefSeq, Apr 2009] (NCBI Entrez Gene Database, 115727)

Genes (72):
TRPV4 MCOLN3 FKBP1B ATP2B4 MCOLN2 TPCN2 HTR3D ORAI1 ITPR3 TRPC4AP ATP2B1 TRPV5 CACNA2D2 TPCN1 TRPV6 CACNA1A CATSPER3 CACNA1B TRPV3 CACNA1D CACNB4 CACNA2D3 RYR1 ATP2B3 TRDN
CATSPERD ATP2B2 TRPC5 TRPC1 CACNB1 HRAS MCOLN1 TRPV1 RAP1A CNGA1 CACNG4 CACNA1E SRI CATSPER4 TRPC3 CATSPERB TRPM8 TRPC6 CACNA1C TRPV2 CACNG2 RAP1B STIM1 CACNB2 RYR3
TRPM2 ITPR1 HTR3C CATSPER1 TRPM1 TRPC4 CNGB1 HTR3B TRPA1 P2RX1 TRPM6 ITPR2 CACNB3 CATSPER2 NRAS RYR2 TRPM7 TRPM3 HTR3A TRPC7 CLIC2 CATSPERG

Link: http://www.ncbi.nlm.nih.gov/gene/115727
